Organism: Homo sapiens
Source: Enrichr library PheWeb 2019
Set type: genes mapped to variants associated with a trait
Resource: http://pheweb.sph.umich.edu/

Genes (30):
- TMEM132B (transmembrane protein 132B)
- PLPPR1 (phospholipid phosphatase related 1)
- IPCEF1 (interaction protein for cytohesin exchange factors 1)
- HDAC11 (histone deacetylase 11)
- RP11-514O12.4
- ZNF736 (zinc finger protein 736)
- RNF34 (ring finger protein 34)
- LUZP1 (leucine zipper protein 1)
- NUP210 (nucleoporin 210)
- ABAT (4-aminobutyrate aminotransferase)
- PKIA (cAMP-dependent protein kinase inhibitor alpha)
- FAM174B (family with sequence similarity 174 member B)
- LY86 (lymphocyte antigen 86)
- PDZRN4 (PDZ domain containing ring finger 4)
- RPS6KA2 (ribosomal protein S6 kinase A2)
- CRADD (CARD and death domain containing adaptor protein)
- BRINP3 (BMP/retinoic acid inducible neural specific 3)
- ZNF680 (zinc finger protein 680)
- MAPK1IP1L (mitogen-activated protein kinase 1 interacting protein 1 like)
- PCSK5 (proprotein convertase subtilisin/kexin type 5)
- TMEM215 (transmembrane protein 215)
- DKK3 (dickkopf Wnt signaling pathway inhibitor 3)
- C6orf118 (chromosome 6 open reading frame 118)
- RPRD1A (regulation of nuclear pre-mRNA domain containing 1A)
- KNG1 (kininogen 1)
- FGF13 (fibroblast growth factor 13)
- PMM2 (phosphomannomutase 2)
- SLC39A6 (solute carrier family 39 member 6)
- GNAL (G protein subunit alpha L)
- PCED1B (PC-esterase domain containing 1B)

Gene list: Hyperhidrosis
